SNU-503
Homo sapiens, Enrichr library DepMap CRISPR GeneDependency CellLines 2023

Set type: genes whose CRISPR knockout reduces the fitness of a cancer cell line
Resource: https://depmap.org/

Genes (222):
BECN1, JMJD6, PC, ENO1, ADAMTSL4, THRAP3, DUSP22, CACYBP, LST1, TSC2, PSMG1, IMPDH2, PRDM10, EGFR, TIMM8A, PCM1, SLC6A8, UBA6, UBE2V1, DPY30, ZFP36L1, ARNT, NCOA4, FIG4, WAPL,
DNAJC19, TSPYL5, MED16, PAQR6, PDCD6IP, SMIM3, CD46, SETDB1, PPIH, MED19, CEP131, ATP5PO, DMRTA2, METTL17, NUTM2A, TXNRD1, RBM33, WDR26, RIPK3, ZC3H13, NME2, RBSN, MAEA, BLTP2, TMSB10,
GJA3, ZNF322, CUL2, CTNNB1, WDR73, FKBP1A, IER3IP1, RAB35, CDC42SE1, SAP130, CHMP1A, CLPB, ZNF468, MYBL2, AQP7, CAMLG, EP300, MED23, HAPLN2, AIFM1, LGALS9B, NFATC2IP, MAP1LC3B, NDUFS2, RBM10,
APC, LYSMD1, SAMD4B, CIT, TFAP4, TMEM230, FOSL2, ZNF689, PIK3R4, MIIP, ARF6, GET1, SHC1, DICER1, BRCA1, MXRA7, ZNF593, HAX1, NAMPT, TNFSF10, OTUD5, ATP5ME, CLK2, GLMN, MZT2A,
TM7SF2, OR4C46, POTEH, RBM18, PTBP1, NFE2L2, MIX23, KRT33A, RNF168, TOR2A, ENPP7, UBR5, MED24, BTAF1, TP63, DUXA, RARG, NFKBIA, MAFG, RNF123, FAAP20, INS, INTS15, NFE2L3, PCNX3,
BARD1, FOXE1, BIRC6, SBK1, MLX, SLC25A28, YPEL3, CCDC43, WDR45, NASP, DDA1, IGSF8, ERBB2, C9orf78, KLF5, CSDE1, YME1L1, PBX2, DNAJB6, SPECC1L, SUCO, SNRPA, TRIM46, CCDC12, MED15,
SLC39A10, DPPA2, NR2C2AP, PFDN4, MRPL24, BRAT1, OR1E2, SCNM1, HSPA6, STN1, TMEM127, PLEKHM1, NECTIN4, KRTCAP2, TSC1, INTS10, CPAMD8, SELENBP1, INTS14, PEAR1, SETD1B, GTSE1, MED10, DIDO1, PALB2,
TAPT1, C3orf38, SOWAHC, NAA35, FLII, SSBP3, PDCD6, MANF, TTC24, CR1L, SMS, SLC25A5, KLF17, WRAP73, ZFP69, SLC3A2, ZNF217, DNAJB11, WAC, FAM120A, FBLIM1, CA5A, SOX2, AHR, DIAPH3,
MYO1H, TACC3, SLC33A1, CTDNEP1, KCNJ9, HNRNPA2B1, MRPL50, DROSHA, LMNA, TAF6L, CXXC1, SMARCD1, RASGRP2, OR4N2, CCNC, MED7, RHPN1, FDFT1, CCND3, E2F1, TEN1, ECM1
